# mmu-miR-879-5p

Organism: Mus musculus
Source: RegNetwork

Targets (211):
2300002M23Rik, Abhd17c, Adm, Agbl5, AI464131, Aifm1, Alg9, Aloxe3, Ankrd40, Arl4d, Art5, Atxn7l3b, Blvrb, Bpifa3, Camkv, Capn6, Catsper4, Cavin3, Cbx4, Ccdc9b, Ccni, Ccser2, Cd320, Cds2, Cep70,
Chn2, Chtf8, Clec2d, Clip4, Clp1, Cmya5, Coxfa4l2, Cpeb2, Crot, Cryzl1, Csf3, Ctcf, Ctr9, Cul3, Dab1, Dcun1d4, Ddb1, Dmrtc1c1, Dpp8, Dsg4, Dus2, E2f5, Ece2, Edf1, Efna1,
Eif4e, Elovl3, Elovl6, Emc3, Epn1, Erbin, Erc1, Esyt1, Etnk1, Fam110a, Fcgr4, Fkbp8, Flicr, Fndc5, Gabrb3, Glcci1, Gls2, Gm5084, Gnb2, Gprc5c, Gpx7, Grm8, Gstt4, Hcfc1r1, Hic2,
Hif1an, Hmgxb4, Hspa1l, Hspa5, Igf1r, Ilf2, Inpp5a, Irak1, Itch, Kctd11, Kdm4d, Kif21b, Larp4b, Lce1m, Lepr, Lipt2, Ltbr, Lyn, Lzts2, Magea13, Maged1, Marchf9, Mcts1, Mecp2, Mettl24,
Mis18a, Mitf, Myc, Ndufs3, Nelfe, Neurl3, Nf1, Nfatc3, Nhsl3, Nme4, Notch2, Npas3, Nr2e1, Nsd2, Nsd3, Ntf3, Oas1h, Ogt, Osbpl2, Pcbp2, Pcdhga4, Pcnx1, Pde6d, Pdilt, Pex5,
Pfdn2, Phtf2, Pias1, Piezo2, Pigs, Pou6f1, Ppfia3, Ppm1g, Ppme1, Ppp1r14d, Prol1, Prxl2a, Pter, Ptgfrn, Ptpa, R3hdm4, Rab28, Rarg, Rbms1, Rcan2, Rfc1, Rictor, Rnf183, Rrp9, Rtcb,
Rxrg, Scgb1b2, Scrt1, Sdc2, Senp3, Septin11, Serpinb2, Sestd1, Sfxn3, Slc35h1, Smarcd1, Snx12, Sorbs3, Sox21, Sp1, Sp110, Sp4, Spink5, Spmip5, Srxn1, Stat6, Stx5a, Sugp2, Sv2a, Svep1,
Synpr, Syt5, Taf12, Tceal9, Tceanc2, Tdrd9, Tead1, Tesk2, Thy1, Timm10b, Tm2d1, Tmem120b, Tmem231, Tmem86a, Tmod1, Tnrc6a, Tnrc6b, Tpx2, Trp63, Trpd52l3, Ttc9c, Ube2e3, Unc5cl, Usp19, Vps33b,
Vwa3b, Vxn, Yipf3, Ylpm1, Zbtb26, Zbtb34, Zfc3h1, Zfp36, Zfp367, Zfp385a, Zhx2
